Organism: Homo sapiens
Source: miEAA, MNDR precursor

microRNAs (522):
hsa-let-7a-1, hsa-let-7a-2, hsa-let-7a-3, hsa-let-7b, hsa-let-7c, hsa-let-7d, hsa-let-7e, hsa-let-7f-1, hsa-let-7f-2, hsa-let-7g, hsa-let-7i, hsa-mir-1-1, hsa-mir-1-2, hsa-mir-100, hsa-mir-101-1, hsa-mir-101-2, hsa-mir-103a-1, hsa-mir-103a-2, hsa-mir-103b-1, hsa-mir-103b-2, hsa-mir-105-1, hsa-mir-105-2, hsa-mir-106a, hsa-mir-106b, hsa-mir-107,
hsa-mir-10a, hsa-mir-10b, hsa-mir-1179, hsa-mir-1181, hsa-mir-1183, hsa-mir-1202, hsa-mir-1207, hsa-mir-122, hsa-mir-1224, hsa-mir-1227, hsa-mir-1228, hsa-mir-1229, hsa-mir-1231, hsa-mir-1233-1, hsa-mir-1233-2, hsa-mir-1234, hsa-mir-124-1, hsa-mir-124-2, hsa-mir-124-3, hsa-mir-1245a, hsa-mir-1245b, hsa-mir-1246, hsa-mir-1249, hsa-mir-1256, hsa-mir-1258,
hsa-mir-125a, hsa-mir-125b-1, hsa-mir-125b-2, hsa-mir-1260a, hsa-mir-1266, hsa-mir-127, hsa-mir-1271, hsa-mir-1273c, hsa-mir-1275, hsa-mir-128-1, hsa-mir-128-2, hsa-mir-1285-1, hsa-mir-1285-2, hsa-mir-1286, hsa-mir-129-1, hsa-mir-129-2, hsa-mir-1290, hsa-mir-1293, hsa-mir-1296, hsa-mir-1297, hsa-mir-1299, hsa-mir-1301, hsa-mir-1302-1, hsa-mir-1302-2, hsa-mir-1302-3,
hsa-mir-1302-4, hsa-mir-1302-5, hsa-mir-1302-6, hsa-mir-1302-7, hsa-mir-1302-8, hsa-mir-1303, hsa-mir-1305, hsa-mir-130a, hsa-mir-130b, hsa-mir-132, hsa-mir-1322, hsa-mir-1323, hsa-mir-133a-1, hsa-mir-133a-2, hsa-mir-133b, hsa-mir-134, hsa-mir-135a-1, hsa-mir-135a-2, hsa-mir-135b, hsa-mir-136, hsa-mir-138-1, hsa-mir-138-2, hsa-mir-139, hsa-mir-140, hsa-mir-141,
hsa-mir-142, hsa-mir-143, hsa-mir-144, hsa-mir-145, hsa-mir-1469, hsa-mir-146b, hsa-mir-1471, hsa-mir-147a, hsa-mir-147b, hsa-mir-148a, hsa-mir-148b, hsa-mir-149, hsa-mir-150, hsa-mir-151a, hsa-mir-151b, hsa-mir-152, hsa-mir-153-1, hsa-mir-153-2, hsa-mir-154, hsa-mir-15a, hsa-mir-15b, hsa-mir-16-1, hsa-mir-16-2, hsa-mir-17, hsa-mir-181a-1,
hsa-mir-181a-2, hsa-mir-181b-1, hsa-mir-181b-2, hsa-mir-181c, hsa-mir-181d, hsa-mir-182, hsa-mir-1827, hsa-mir-183, hsa-mir-185, hsa-mir-186, hsa-mir-187, hsa-mir-188, hsa-mir-18a, hsa-mir-18b, hsa-mir-1909, hsa-mir-190a, hsa-mir-190b, hsa-mir-191, hsa-mir-1915, hsa-mir-192, hsa-mir-193a, hsa-mir-193b, hsa-mir-194-1, hsa-mir-194-2, hsa-mir-195,
hsa-mir-196a-1, hsa-mir-196a-2, hsa-mir-196b, hsa-mir-197, hsa-mir-198, hsa-mir-199a-1, hsa-mir-199a-2, hsa-mir-199b, hsa-mir-19a, hsa-mir-19b-1, hsa-mir-19b-2, hsa-mir-200a, hsa-mir-200b, hsa-mir-200c, hsa-mir-202, hsa-mir-204, hsa-mir-205, hsa-mir-208a, hsa-mir-208b, hsa-mir-20a, hsa-mir-20b, hsa-mir-21, hsa-mir-210, hsa-mir-211, hsa-mir-2110,
hsa-mir-212, hsa-mir-214, hsa-mir-215, hsa-mir-216a, hsa-mir-216b, hsa-mir-217, hsa-mir-218-1, hsa-mir-218-2, hsa-mir-22, hsa-mir-221, hsa-mir-222, hsa-mir-224, hsa-mir-2355, hsa-mir-23a, hsa-mir-23b, hsa-mir-24-1, hsa-mir-24-2, hsa-mir-25, hsa-mir-26a-1, hsa-mir-26a-2, hsa-mir-26b, hsa-mir-27a, hsa-mir-27b, hsa-mir-28, hsa-mir-2861,
hsa-mir-296, hsa-mir-297, hsa-mir-298, hsa-mir-299, hsa-mir-29a, hsa-mir-29b-1, hsa-mir-29b-2, hsa-mir-29c, hsa-mir-300, hsa-mir-301a, hsa-mir-301b, hsa-mir-302a, hsa-mir-302b, hsa-mir-302c, hsa-mir-302d, hsa-mir-302e, hsa-mir-302f, hsa-mir-30a, hsa-mir-30b, hsa-mir-30c-1, hsa-mir-30c-2, hsa-mir-30d, hsa-mir-30e, hsa-mir-31, hsa-mir-3130-1,
hsa-mir-3130-2, hsa-mir-3148, hsa-mir-3151, hsa-mir-3163, hsa-mir-3179-1, hsa-mir-3179-2, hsa-mir-3179-3, hsa-mir-3186, hsa-mir-3196, hsa-mir-32, hsa-mir-320a, hsa-mir-320b-1, hsa-mir-320b-2, hsa-mir-320c-1, hsa-mir-320c-2, hsa-mir-320d-1, hsa-mir-320d-2, hsa-mir-320e, hsa-mir-323a, hsa-mir-323b, hsa-mir-324, hsa-mir-325, hsa-mir-326, hsa-mir-328, hsa-mir-329-1,
hsa-mir-329-2, hsa-mir-330, hsa-mir-331, hsa-mir-335, hsa-mir-337, hsa-mir-338, hsa-mir-339, hsa-mir-33a, hsa-mir-33b, hsa-mir-340, hsa-mir-342, hsa-mir-345, hsa-mir-346, hsa-mir-34a, hsa-mir-34b, hsa-mir-34c, hsa-mir-361, hsa-mir-362, hsa-mir-363, hsa-mir-365a, hsa-mir-365b, hsa-mir-367, hsa-mir-369, hsa-mir-370, hsa-mir-371a,
hsa-mir-372, hsa-mir-373, hsa-mir-374a, hsa-mir-374b, hsa-mir-375, hsa-mir-376a-1, hsa-mir-376a-2, hsa-mir-376b, hsa-mir-376c, hsa-mir-377, hsa-mir-378a, hsa-mir-378b, hsa-mir-378c, hsa-mir-378d-1, hsa-mir-378d-2, hsa-mir-378e, hsa-mir-378f, hsa-mir-378g, hsa-mir-378h, hsa-mir-378i, hsa-mir-379, hsa-mir-381, hsa-mir-382, hsa-mir-383, hsa-mir-384,
hsa-mir-3940, hsa-mir-409, hsa-mir-410, hsa-mir-411, hsa-mir-421, hsa-mir-422a, hsa-mir-423, hsa-mir-424, hsa-mir-425, hsa-mir-4257, hsa-mir-429, hsa-mir-4306, hsa-mir-431, hsa-mir-432, hsa-mir-433, hsa-mir-448, hsa-mir-449a, hsa-mir-449b, hsa-mir-449c, hsa-mir-450a-1, hsa-mir-450a-2, hsa-mir-450b, hsa-mir-451a, hsa-mir-451b, hsa-mir-452,
hsa-mir-454, hsa-mir-455, hsa-mir-483, hsa-mir-484, hsa-mir-485, hsa-mir-487a, hsa-mir-487b, hsa-mir-488, hsa-mir-489, hsa-mir-490, hsa-mir-491, hsa-mir-492, hsa-mir-493, hsa-mir-494, hsa-mir-495, hsa-mir-497, hsa-mir-498, hsa-mir-499a, hsa-mir-499b, hsa-mir-500a, hsa-mir-500b, hsa-mir-501, hsa-mir-502, hsa-mir-503, hsa-mir-504,
hsa-mir-505, hsa-mir-506, hsa-mir-507, hsa-mir-508, hsa-mir-509-1, hsa-mir-509-2, hsa-mir-509-3, hsa-mir-510, hsa-mir-512-1, hsa-mir-512-2, hsa-mir-513a-1, hsa-mir-513a-2, hsa-mir-513b, hsa-mir-513c, hsa-mir-514a-1, hsa-mir-514a-2, hsa-mir-514a-3, hsa-mir-515-1, hsa-mir-515-2, hsa-mir-516a-1, hsa-mir-516a-2, hsa-mir-516b-1, hsa-mir-516b-2, hsa-mir-517a, hsa-mir-517c,
hsa-mir-518a-1, hsa-mir-518a-2, hsa-mir-518b, hsa-mir-518c, hsa-mir-518e, hsa-mir-518f, hsa-mir-519a-1, hsa-mir-519a-2, hsa-mir-519b, hsa-mir-519c, hsa-mir-519d, hsa-mir-519e, hsa-mir-520a, hsa-mir-520b, hsa-mir-520c, hsa-mir-520d, hsa-mir-520e, hsa-mir-520f, hsa-mir-520g, hsa-mir-520h, hsa-mir-521-1, hsa-mir-521-2, hsa-mir-522, hsa-mir-523, hsa-mir-524,
hsa-mir-525, hsa-mir-526a-1, hsa-mir-526a-2, hsa-mir-526b, hsa-mir-527, hsa-mir-532, hsa-mir-539, hsa-mir-542, hsa-mir-544a, hsa-mir-544b, hsa-mir-548a-1, hsa-mir-548a-2, hsa-mir-548a-3, hsa-mir-548b, hsa-mir-548c, hsa-mir-548d-1, hsa-mir-548d-2, hsa-mir-550a-1, hsa-mir-550a-2, hsa-mir-550a-3, hsa-mir-550b-1, hsa-mir-550b-2, hsa-mir-551a, hsa-mir-552, hsa-mir-557,
hsa-mir-561, hsa-mir-564, hsa-mir-567, hsa-mir-569, hsa-mir-570, hsa-mir-571, hsa-mir-572, hsa-mir-574, hsa-mir-575, hsa-mir-577, hsa-mir-583, hsa-mir-584, hsa-mir-590, hsa-mir-591, hsa-mir-592, hsa-mir-593, hsa-mir-595, hsa-mir-596, hsa-mir-598, hsa-mir-599, hsa-mir-601, hsa-mir-602, hsa-mir-603, hsa-mir-605, hsa-mir-608,
hsa-mir-610, hsa-mir-612, hsa-mir-614, hsa-mir-615, hsa-mir-616, hsa-mir-617, hsa-mir-621, hsa-mir-622, hsa-mir-624, hsa-mir-625, hsa-mir-628, hsa-mir-629, hsa-mir-630, hsa-mir-632, hsa-mir-633, hsa-mir-636, hsa-mir-637, hsa-mir-638, hsa-mir-640, hsa-mir-642a, hsa-mir-642b, hsa-mir-646, hsa-mir-647, hsa-mir-648, hsa-mir-650,
hsa-mir-652, hsa-mir-655, hsa-mir-657, hsa-mir-658, hsa-mir-659, hsa-mir-660, hsa-mir-661, hsa-mir-663a, hsa-mir-663b, hsa-mir-668, hsa-mir-671, hsa-mir-675, hsa-mir-7-1, hsa-mir-7-2, hsa-mir-7-3, hsa-mir-708, hsa-mir-711, hsa-mir-718, hsa-mir-744, hsa-mir-758, hsa-mir-760, hsa-mir-765, hsa-mir-766, hsa-mir-767, hsa-mir-873,
hsa-mir-874, hsa-mir-885, hsa-mir-9-1, hsa-mir-9-2, hsa-mir-9-3, hsa-mir-922, hsa-mir-92a-1, hsa-mir-92a-2, hsa-mir-92b, hsa-mir-93, hsa-mir-933, hsa-mir-938, hsa-mir-941-1, hsa-mir-941-3, hsa-mir-941-4, hsa-mir-942, hsa-mir-944, hsa-mir-95, hsa-mir-96, hsa-mir-98, hsa-mir-99a, hsa-mir-99b

microRNA set: Abdominal aortic aneurysm
